Ferroptosis suppressors, FerrDb: gene and evidence
Organism: Homo sapiens

TRPV1: TRPV1 protects chondrocytes from ferroptosis in OA [TRPV1 inhibits Ferroptosis; validated; PMID 36137413]
ISCA2: ISCA2 inhibition decreases HIF and induces ferroptosis in clear cell renal carcinoma [ISCA2 inhibits Ferroptosis; deduced; PMID 36097192]
TRIM7: TRIM7 silence causes intracellular iron accumulation and ferroptosis of human glioblastoma cells [TRIM7 inhibits Ferroptosis; validated; PMID 36067704]
OGFRP1: OGFRP1 knockdown suppressed cell proliferation and facilitated ferroptosis by promoting lipid peroxidation and iron accumulation in lung cancer [OGFRP1 promotes miR-299-3p, miR-299-3p inhibits SLC38A1, SLC38A1 promotes Ferroptosis; validated; PMID 36066402]
VAMP2: Additionally, HSC-specific overexpression of VAMP2 impaired EA-induced HSC ferroptosis in mouse liver fibrosis, and HSC-specific VAMP2 knockdown increased the inhibitory effect of EA on fibrosis [VAMP2 inhibits Ferroptosis; validated; PMID 36029649]
MTTP: Adipocyte-Derived Exosomal MTTP Suppresses Ferroptosis and Promotes Chemoresistance in Colorectal Cancer [MTTP promotes PRAP1, PRAP1 inhibits ZEB1, ZEB1 inhibits GPX4, GPX4 inhibits Ferroptosis; validated; PMID 35978266]
TMEM43: TMEM43 Protects against Sepsis-Induced Cardiac Injury via Inhibiting Ferroptosis in Mice [TMEM43 inhibits TP53, TP53 promotes Ferroptosis; validated; PMID 36230956]
CircRAPGEF5: circRAPGEF5 promotes resistance to ferroptosis by regulating the alternative splicing of TFRC [CircRAPGEF5 promotes TFRC, TFRC inhibits Ferroptosis; validated; PMID 36182807]
AADAC: AADAC protects metastatic CRC cells from ferroptosis by inhibiting lipid peroxidation in an SLC7A11-dependent manner, thus effectively promoting their metastatic colonization and growth in the liver [AADAC promotes SLC7A11, SLC7A11 inhibits Ferroptosis; validated; PMID 36163032]
ITGB3: P-EVs-upregulated ITGB3 expression inhibits ferroptosis in NPC cells [ITGB3 promotes (MAPK/ERK/ATF4/Nrf2); (MAPK/ERK/ATF4/Nrf2) promotes SLC7A11, SLC7A11 inhibits Ferroptosis; validated; PMID 36263165]
IL23A: IL-23 prevents ferroptosis in macrophages and renal tubular epithelial cell during C. albicans infection [IL23A inhibits Ferroptosis; validated; PMID 36138043]
CNR1: We identified that inhibition of CB1 promoted the effect of erastin/RSL3 on inducing ferroptosis and enhanced their inhibitory effect on tumor growth [CNR1 promotes (ERK/AKT), (ERK/AKT) promotes (SCD1/FASD2), (SCD1/FASD2) inhibits Ferroptosis; validated; PMID 36130940]
MAZ: These results indicate that MAZ overexpression attenuates ferroptosis induced by DHA in glioma cells by promoting the expression of FTH1 [MAZ promotes FTH1, FTH1 inhibits Ferroptosis; validated; PMID 36164395] MAZ inhibits ferroptosis and apoptosis of oligodendrocyte precursor cells (OPCs) [MAZ promotes SOX2, SOX2 inhibits Ferroptosis; validated; PMID 39581526]
PEX14: PEX14 KD leads to ROS accumulation and ferroptosis [PEX14 inhibits Ferroptosis; validated; PMID 36030684]
PIM1: PIM1 promotes hepatic conversion by suppressing reprogramming-induced ferroptosis and cell cycle arrest [PIM1 promotes MYC,  MYC inhibits Ferroptosis; validated; PMID 36068222] PIM1 overexpression played a role in suppressing alterations in protein levels, suggesting its inhibition of ferroptosis [PIM1 inhibits Ferroptosis; validated; PMID 38485819]
SLC25A11: Specifically, knockdown of SLC25A11 in FUNDC2-knockout (KO) cells reduced mitoGSH and augmented erasin-induced ferroptosis [SLC25A11 promotes GPX4, GPX4 inhibits Ferroptosis; validated; PMID 36037337]
MTHFR: Methylenetetrahydrofolate reductase (MTHFR) promoted the colony formation and proliferation of OV cells and inhibited the ferroptosis in OV [MTHFR inhibits TRC8, TRC8 inhibits HMOX1, HMOX1 inhibits Ferroptosis; validated; PMID 36149747]
ARPC1A: In vitro functional experiments confirmed that downregulation of ARPC1A expression resulted in decreased cell viability and invasive ability of prostate cancer cells, as ARPC1A knockdown promoted ferroptosis [ARPC1A inhibits Ferroptosis; validated; PMID 35871131]
MITD1: MITD1 Deficiency Induces Ferroptosis in ccRCC [MITD1 promotes TAZ, TAZ promotes SLC7A11, SLC7A11 inhibits Ferroptosis; validated; PMID 36046690]
PHGDH: PHGDH Inhibits Ferroptosis and Promotes Malignant Progression by Upregulating SLC7A11 in Bladder Cancer [PHGDH promotes SLC7A11, SLC7A11 inhibits Ferroptosis; validated; PMID 36147463] The circSIRT5/SYVN1/PHGDH ternary complex facilitates the ubiquitination and degradation of PHGDH, thereby promoting the schematic representation of ferroptosis in bladder cancer cells [PHGDH inhibits Ferroptosis; deduced; PMID 39223162]
LINC00239: Importantly, overexpression of LINC00239 decreased the anti-tumor activity of erastin and RSL3 by inhibiting ferroptosis [LINC00239 inhibits Keap1, Keap1 inhibits Nrf2, Nrf2 inhibits Ferroptosis; validated; PMID 36038548]
AQP11: Knock down of Aqp11 by in vivo siRNA transfer also remarkably abrogated the anti-ferroptosis effect of DPA on KA-induced seizure in mice, suggesting that the effects of DPA on ferroptosis process are dependent upon Aqp11 [AQP11 inhibits Ferroptosis; validated; PMID 36009321]
PI3K: As shown in Figures S5a–j, upon activation of PI3K in BMSCs, ROS levels are significantly reduced, and ferroptosis is significantly inhibited [PI3K promotes (AKT/mTOR), (AKT/mTOR) inhibits Ferroptosis; validated; PMID 36035224]
ME1: Consistent with the demonstrated increase in ROS and liable iron pools, ME1-null SS exhibits increased sensitivity to erastin-induced lipid peroxidation and ferroptosis [ME1 inhibits Ferroptosis; validated; PMID 35421237] Loss of hepatic Me1 facilitates I/R-induced ferroptosis and liver damage [ME1 inhibits Ferroptosis; validated; PMID 36840630]
ELK1: Considering the unique role of ELK1 in activating gene transcription related to cancer progression, we conducted an in-depth evaluation of its value in endometrial carcinoma and confirmed that ELK1 enhanced GPX4 transcription, inhibited ferroptosis, and promoted cancer progression [ELK1 promotes GPX4, GPX4 inhibits Ferroptosis; validated; PMID 35962333]
